Fetal megacystis
Homo sapiens, Human Phenotype Ontology gene annotations

Fetal megacystis is an abnormally enlarged bladder identified at any gestational age.

Identifier: HP:0010956
Synonyms: Foetal megacystis
Parent terms: is a Dilatation of the bladder

Genes with this phenotype in their diseases (5):
- BNC2 (basonuclin zinc finger protein 2): Posterior urethral valve (ORPHA:93110, occasional)
- LMOD1 (leiomodin 1): megacystis-microcolon-intestinal hypoperistalsis syndrome 3 (OMIM:619362, 1/1)
- MYH11 (myosin heavy chain 11): megacystis-microcolon-intestinal hypoperistalsis syndrome 2 (OMIM:619351, 5/5)
- MYLK (myosin light chain kinase): megacystis-microcolon-intestinal hypoperistalsis syndrome 1 (OMIM:249210)
- MYOCD (myocardin): megabladder, congenital (OMIM:618719, 13/14)
